ursodiol
Homo sapiens, DSigDB

Evidence: approved drug, PubChem bioassay activity

Targets (4):
- WEE1 (WEE1 G2 checkpoint kinase)
- NR1H4 (nuclear receptor subfamily 1 group H member 4)
- NR3C1 (nuclear receptor subfamily 3 group C member 1)
- GPBAR1 (G protein-coupled bile acid receptor 1): EC50 36.4 uM
